BIOCARTA_PTDINS_PATHWAY
Mus musculus, MSigDB 2026.2.Mm, BioCarta pathways

Phosphoinositides and their downstream targets. Nine currently identified phosphoinositide 3-kinases (PI 3-K) constitute a subfamily of lipid kinases that catalyze the addition of a phosphate molecule on the 3-position of the inositol ring of phosphoinositides. Phosphatidylinositol (PtdIns), the precursor of all phosphoinosi-tides (PI), constitutes less than 10% of the total lipid in eukaryotic cell membranes. Approximately 5% of cellular PI is phosphorylated at the 4-position (PtdIns-4-P), and another 5% is phosphorylated at both the 4- and 5-positions (PtdIns-4,5-P2 ). However, less than 0.25% of the total inositol-containing lipids are phosphorylated at the 3-position, consistent with the idea that these lipids exert specific regulatory functions inside the cell, as opposed to a structural function. Here we have chosen to highlight a group of the phosphoinositide targets of the PI3-Ks and their downstream targets. The downstream effects of these PI-3 targets are indicated in the lower band illustrating the important role the PI3Ks have in cell function and survival.

Members (15):
Akt1, Ap2a1, Arf1, Bad, Btk, Gsk3b, Lyn, Pdpk1, Plcg1, Pp2d1, Prkce, Prkcz, Rps6kb1, Tamalin, Vav2
